Relations of Homo sapiens TTC41P in curated interaction databases, through Pathway Commons

TTC41P interacts with SPTAN1 (IntAct) [PMID 30021884].